GO0051898 negative regulation of protein kinase b signaling cascade
Rattus norvegicus, miEAA, miRWalk GO mature

microRNAs (7):
rno-miR-146a-5p, rno-miR-21-5p, rno-miR-320-3p, rno-miR-132-3p, rno-miR-494-3p, rno-miR-133b-3p, rno-miR-378a-3p
